Organism: Homo sapiens
Source: Harmonizome dataset DrugBank Drug Targets
Set type: drug
Association: protein-drug associations by manual literature curation
Measurement: association by literature curation

Genes (9):
- RXRG (retinoid X receptor gamma)
- RARB (retinoic acid receptor beta)
- RBP1 (retinol binding protein 1)
- RXRA (retinoid X receptor alpha)
- ALB (albumin)
- RARG (retinoic acid receptor gamma)
- CYP26A1 (cytochrome P450 family 26 subfamily A member 1)
- RXRB (retinoid X receptor beta)
- RARA (retinoic acid receptor alpha)

Set: Acitretin
Link: http://www.drugbank.ca/drugs/DB00459
